renal amino acid absorption
Gallus gallus, Gene Ontology annotations

A renal system process in which amino acids are taken up from the collecting ducts, glomerulus and proximal and distal loops of the nephron. In non-mammalian species, absorption may occur in related structures.

Identifier: GO:1990297
Parent terms: is a renal absorption
Aspect: biological process
Evidence codes: IEA electronic annotation

Genes annotated directly (1):
- SLC6A18 (solute carrier family 6 member 18): involved in, IEA
